Organism: Homo sapiens
Source: Gene Ontology annotations
Aspect: biological process
Evidence codes: IEA electronic annotation; ISS sequence or structural similarity

Genes annotated directly (1):
- CLN3 (CLN3 lysosomal/endosomal transmembrane protein, battenin): involved in, ISS; IEA

GO term: regulation of arginine biosynthetic process
Any process that modulates the frequency, rate or extent of arginine biosynthetic process.
Identifier: GO:1900079
Synonyms: regulation of arginine anabolism; regulation of arginine biosynthesis; regulation of arginine formation; regulation of arginine synthesis
Parent terms: is a regulation of small molecule metabolic process; is a regulation of amino acid biosynthetic process
Regulates: regulates L-arginine biosynthetic process
